GO term: ATP-dependent DNA damage sensor activity
Species: Xenopus laevis
Database: Gene Ontology annotations
Description: A molecule that recognises toxic DNA structures, and initiates a signaling response, driven by ATP hydrolysis.
Identifier: GO:0140664
Synonyms: ATP-dependent DNA damage sensing activity
Parent terms: is a ATP-dependent activity, acting on DNA; is a DNA damage sensor activity
Aspect: molecular function
Evidence codes: IEA electronic annotation

Genes annotated directly: enables, IEA (14):
- dmc1.L (DNA meiotic recombinase 1 L homeolog)
- mlh1.S (mutL homolog 1 S homeolog)
- mlh3.L (mutL homolog 3 L homeolog)
- msh2.L (mutS homolog 2 L homeolog)
- msh3.L (mutS homolog 3 L homeolog)
- msh5.L (mutS homolog 5 L homeolog)
- msh6.L (mutS homolog 6 L homeolog)
- pms1.S (PMS1 homolog 1, mismatch repair system component S homeolog)
- pms2.L (PMS1 homolog 2, mismatch repair system component L homeolog)
- rad51.L (RAD51 recombinase L homeolog)
- rad51.S (RAD51 recombinase S homeolog)
- rad51c.L (RAD51 paralog C L homeolog)
- rad51d.L (RAD51 paralog D L homeolog)
- xrcc3.L (X-ray repair complementing defective repair in Chinese hamster cells 3 L homeolog)
